miR-652-3p
Mus musculus, TargetScan Mouse

Method: predicted from conserved seed matches in 3' UTRs; 8mer sites are usually the strongest, then 7mer-m8 and 7mer-A1

Predicted targets whose best site is 7mer-1a (3):
- Tti2 (TELO2 interacting protein 2)
- Cux1 (cut-like homeobox 1)
- Ggcx (gamma-glutamyl carboxylase)

Predicted targets whose best site is 7mer-m8 (10):
Bcl6, Capzb, Fbxw2, Gm11444, Gm9970, Nptn, Prrx1, Rasl10b, Ube2i, Vwa3b

Predicted targets whose best site is 8mer (3):
Isl1, Plag1, Tnrc6a
